Organism: Homo sapiens
Source: Enrichr library Rummagene transcription factors
Set type: gene sets mined from supplementary tables of open-access papers
Resource: https://rummagene.com/

Genes (22):
- AGT (angiotensinogen)
- AHSG (alpha 2-HS glycoprotein)
- ALB (albumin)
- AMBP (alpha-1-microglobulin/bikunin precursor)
- APOH (apolipoprotein H)
- C1S (complement C1s)
- F2 (coagulation factor II, thrombin)
- FGA (fibrinogen alpha chain)
- FGB (fibrinogen beta chain)
- FGG (fibrinogen gamma chain)
- IL1R1 (interleukin 1 receptor type 1)
- IL1RAP (interleukin 1 receptor accessory protein)
- ITIH3 (inter-alpha-trypsin inhibitor heavy chain 3)
- JUN (Jun proto-oncogene, AP-1 transcription factor subunit)
- MAP2K2 (mitogen-activated protein kinase kinase 2)
- MAP2K3 (mitogen-activated protein kinase kinase 3)
- MAPK9 (mitogen-activated protein kinase 9)
- NR3C1 (nuclear receptor subfamily 3 group C member 1)
- PLG (plasminogen)
- RBP7 (retinol binding protein 7)
- RIPK1 (receptor interacting serine/threonine kinase 1)
- SOCS6 (suppressor of cytokine signaling 6)

Gene list: PMC5836443-12864 2018 4568 MOESM4 ESM.xlsx-Acute-phase Signal 22 AR-DE gen-Symbol AR
Study: PMC5836443
